Organism: Homo sapiens
Source: Harmonizome dataset CCLE Cell Line Gene Expression Profiles
Set type: cell line
Association: gene-cell line associations by differential expression of gene across cell lines
Measurement: gene expression by microarray

High expression (680):
MYH8, CLVS1, TMSB4Y, USP5, RPRM, SUPT16H, NECAP1, TTC5, YTHDF3, HIKESHI, ZNF384, SLC7A14, MLF2, LPCAT3, CHD8, ANKRD65, GRID2, FOXJ2, CHD7, TOX4, EMG1, MRPL51, METTL3, PHB2, PRPF8,
C12orf57, NTNG2, NHLH2, OXA1L, MFNG, FANCF, TPI1, METTL17, PARP2, ELOA, ING4, DDX24, PEX5, DAD1, ANP32A, ACP1, COPS7A, WRAP73, CDH24, ENO2, PFKFB2, YJU2, CAMSAP1, KLK15, NOP2,
WIPF3, KLHL42, GPR26, SEPTIN3, RPAIN, UCK1, HDGFL2, COX4I2, PIP4P1, RALGDS, CCDC177, PWAR5, CFAP298, PTMS, LRRC23, RAB2B, CD163L1, CREBZF, SPATA31E1, ATP6V1A, TP73, SNN, IQSEC3, HBM, UGT3A1,
RIPPLY2, SNCB, LKAAEAR1, PDRG1, LIN7A, TCP10L, PRMT5, GPR162, NEUROD2, ANKRD13B, DPF1, MED27, CACNA1B, ASB6, LRRC4, MORC2-AS1, PPP1R17, TRAV12-2, ZNF219, EDF1, DNAJB7, ZNF610, DPYSL5, C14orf93, RAB39A,
DHRS7C, PCAT4, GPR88, KCNS2, TSHR, CAPRIN1, SYNDIG1, SLC17A6, C1orf87, GATC, TRUB2, GNAO1, CD200, MYT1, U2AF1, ADD2, SKP2, BRD3OS, LOC100652824, MRAP2, MRPS35, OLFM1, MAPKAPK5-AS1, RAPGEF5, FXR2,
MAPK8IP1, LRTM2, GOLT1B, PTRH1, NCAPD2, DOLPP1, KCNJ4, SYNGR4, HS3ST5, CFAP61, GNG8, HDHD5-AS1, NGDN, POU2AF3, SLC25A25, TMEM126B, GTSE1-DT, FAF1, LOC100287576, ARL16, KREMEN1, SLC7A7, WDR5, MTMR4, RPL13P5,
LOC100127974, AHSA1, ARG2, LOC100289092, ZNF71, CLSTN3, CCDC77, KLHL32, SOX11, EIF2B4, CBLN1, FOXN1, TRMT61B, DYNC1H1, CKB, KCNJ3, FRMD3, CNTNAP2, NEUROD6, PAGR1, AUTS2, SALL2, CENPO, DNLZ, MED6,
VAPB, MRPS34, RBM23, OTUD7A, EED, KCNQ2, HMGB3P1, CLSTN2, RUNX1T1, VWA5B2, ASIC1, STXBP1, SYN3, ZMYND19, POMC, IQCF3, RPS6KL1, NMBR, UCKL1, EBF3, LYPD4, RALGPS1, OTOGL, E2F1, PAX6,
TMEM203, LYPLA2, NOP56, PHF5A, CHRNB4, PPP5C, MARK1, PRPF6, CBFA2T2, TMEM132E, SNRPB, OR5J2, GNB3, FBXO3, BTBD17, EYA2, CACNG2, CDCA3, FKBP4, APEX1, REC8, PMFBP1, POU5F1P3, CACNG5, ZNF337,
RAB3A, GNMT, LINC00294, POLR2F, FSD1, CHAF1A, KALRN, IFT122, NEURL4, TMPRSS6, GFOD2, HPCA, ZNF423, EIF2B3, RTN1, MEP1B, TEF, EEFSEC, LDB3, SCGB1D1, CDH7, LOC400692, IMMP1L, QSER1, TENM4,
CCDC83, TAGLN3, JARID2, KCNJ6, LNP1, TMEM242, KCNK9, EML6, ARMCX4, GRM2, CHCHD6, SNAP25, PLPPR1, APOBEC2, EMX1, MAD2L2, FCN2, COMMD9, NPW, MZT2A, STX1A, KASH5, NDUFS5, SMIM8, FAM124A,
NEUROD1, ANKFN1, SHF, EHMT2, TUBB3, PNMA8A, PDXP, CCNB1IP1, ZNF483, CEP72, CCDC91, FAM229B, RCL1, PCYT1B, ATXN7L3B, SLC17A7, USP11, GEMIN2, LCMT1, H1-4, OLIG1, DPH7, ARHGEF25, NAT14, IGSF21,
IRX2, SPATC1L, GABRB3, SMTNL2, CNOT9, TP53I11, FAM131A, KATNB1, MYLK-AS1, EXOSC2, ZDHHC11, EWSAT1, LOC100630918, SURF6, ATP2B2, ABHD10, OPRK1, UBE2T, NUDT16, PRRC2B, FAM66C, CD5, MC4R, TUBB4B, POLR2C,
PIWIL2, KNOP1, GTF3C4, LOC646903, INSM1, LPGAT1, PPFIA2, PAPOLB, PPM1G, MCAT, GNAT3, ZIC5, ARHGAP44, PPP1R10, HCN1, PANK2, NAPA, IPO13, PRLHR, FRRS1L, SP7, BEND5, CLDN5, GAP43, TMEM237,
PITHD1, PCCB, SLC8A2, BEX5, CEP68, CHRNA1, AKAIN1, GRM8, SPSB4, NHLH1, PGBD5, ELP4, LINC00526, KIFC1, TTLL12, ZNF418, GTF2A1, PRKG2, NEFL, ZNF462, SCGB2A1, SSRP1, SLC6A3, PODXL2, TMEM216,
MKS1, LOC100507277, ELAVL4, NKAIN1, SEC14L5, LOC440173, ACTL6B, TSPYL3, WRAP53, RNASEH1, NPPA, PIN1, SPSB2, ACVR1B, CSTF3, ARHGDIG, PPP4R4, SOWAHA, SUPT4H1, TIMM10, NRXN1, LOC284837, ZIK1, DNMT3A, NTMT1,
SLN, KLHL25, PSMC3, TRIM67, RSF1, RTL6, ZNF835, FIMP1, DHX9, CALM1, BEX2, PHTF1, SIX6, ASXL3, TECPR1, NEUROG2, METTL16, TTF1, GABRB2, COLCA1, BPIFC, PLCH2, ATXN7L2, MAP3K19, GAPDH,
GALNT17, ABCA5, PXMP2, CABP7, ARC, QSOX2, STON2, CRTAC1, KCNH6, SLC47A1, ZNF79, COQ3, ZNHIT3, GGH, UQCC1, MARK4, CCM2L, OLIG2, ATN1, GRIK5, KDM1A, ULBP1, CALN1, NUDT14, TSLIG1,
SRRM4, GKAP1, ASIP, KCNH5, MAP1A, GPR27, TCEAL2, SCG3, CCDC81, PHF21B, PAXX, NSMF, DCX, CAMTA1, THSD7B, PSMB5, LOC100130219, MAPT, AP5M1, DISP3, GTF3C1, FUS, GTF3C5, PQBP1, NELFB,
PIANP, NDUFA6, MRPS2, INKA2, GABRA1, PTH2, SIVA1, TNRC6C, PLEKHG4B, CBX5, DDX1, ANGPT4, CLEC4A, CBX2, TSTD2, TMEM198, RCOR2, B4GALNT3, KLHL29, MMD2, NAP1L3, TLX1, DAPL1, SYN2, PSTPIP1,
CHD4, IGSF9, TMEM177, RNPS1, SVIP, ZNF536, TMEM121B, ESRRG, KCNAB3, MRPS26, DDX55, ZNF146, DACH1, DHPS, CHRNA5, MEGF11, ZNF385A, ACVR1C, HES6, CHRNA3, CLDN18, TPGS2, GAREM2, PSMB6, SNTA1,
MTCL3, UBE2C, DPY30, EPB41, RBFOX3, TOP3A, SNAPC4, GTPBP3, NUP188, TUBA1A, GDAP1L1, CAMKV, NDUFS3, EFCAB5, ACOT7, PELI3, SRSF1, ID4, RPRML, ZNF334, NANOS3, DMRTA2, TIMM22, DMAC2L, DLST,
EEF1A2, PLAAT1, CLDN9, ARMC8, MGC2889, ZNF324, ERI3, SHC2, SNTG2, SLC26A10P, USP10, PRPSAP2, DIRAS1, DOC2A, KLHL26, CITED1, KLC1, RYR2, MIR7-3HG, DIABLO, ZDHHC22, LRFN5, CSNK2A1, MAGI2, MEX3A,
ASGR2, C1orf115, PAXBP1-AS1, PRMT8, PCDH9, EIF4A3, NDUFAF5, CDK5R2, ZFR, PAXBP1, KIF22, ZNF830, HEPACAM2, SPATA17, ZNF3, AAMP, PEX5L, NPTXR, EXOC3L1, ZNF326, SEMA6D, MORC2, TGFB3, CHST1, PLEKHJ1,
ASPDH, DUSP26, SSTR2, ZSCAN2, PWP2, ARHGAP19-SLIT1, RECQL, TERF2IP, POLR2G, RIMS4, FEZF2, ACYP1, FAM110A, LINC01816, TAFA5, DVL2, SARM1, CACNA2D2, DDX49, ZNF559, DCTN2, MAST1, BEND2, EIF2S1, SLC9A3-OT1,
ANAPC2, ELAVL3, DDX51, TAL2, HCG18, NXT1, DNAH3, EPHA8, CHRND, C3orf36, ATP2B3, FLRT1, LOC150051, MYC, CDCA5, ADAM11, THBS3, SNRPD2, BRMS1, RADIL, SLC4A8, ALPL, ADAMTS8, ACRBP, DEDD2,
KANK4, DRAXIN, ADARB2, DYRK2, MRPL52, CLVS2, BEX3, PCP4L1, C19orf73, JAG2, TROAP, PICALM, GABRD, FZD1, CDH23, SLC35F4, BRD3, CTNND2, NDUFB2, ADCYAP1R1, IRX1, HECW2, JPT1, BEX1, GABBR2,
LSM7, SKA2, PIP5K1A, CACNG4, CHGB

Low expression (391):
FLJ40288, ARFGEF1, UBA6, XRCC4, TMBIM4, SEC24A, MED7, RNF214, IRAK4, CASP7, COPB1, MAG, VPS11, PEX2, TRAM1, LYSMD3, ELOC, D2HGDH, PLEKHA8P1, RAP2C, NIM1K, TMED7, PIK3R1, TLN1, PRELID2,
TNIP1, RNF169, C1GALT1C1, FAM114A2, MGAT4B, NEK7, TMF1, SAR1B, WWP1, RBIS, SLC25A16, AGFG1, ERGIC1, HERC4, EML3, ERBIN, GALR1, RAP2B, ANO6, ZFYVE16, STT3A, BIRC2, ELF1, EDEM1, MICU2,
NAT8B, ZFP91, SPAG1, WBP1L, CTR9, FBXL5, SLC75A1, LINC00482, SPHAR, DCAF13, FCRL3, ELOVL6, SLC30A5, NBN, SLC12A4, PUS7L, TRIP12, IGHV2-5, SLMAP, SIDT2, RGL4, RHOG, USO1, ERAP1, SRP72,
HPS3, IRF2, SUMF1, PTPN23, TMED5, HDLBP, KRT27, PIGO, CDC14C, SNX33, DNAJB14, NHERF2, ARSA, EGF, RWDD3, TMEM68, DGKQ, TMA16, CDHR2, DYRK4, ATP6V1C1, NHLRC3, EFR3A, PARP14, CPEB2,
BPNT2, LRRFIP1, RUFY1, LOC100505570, TNIP2, GTF2H1, GNG5, PDS5A, WASHC5, ATXN7, TRIM3, TAPBP, IARS2, UBAP1, ORAI3, SEC24B, DCAF10, ETV6, DR1, NUMB, OSGIN2, CNDP2, RIGI, IFI35, POFUT2,
P4HA1, MGAT1, KRT13, CDHR5, VMA21, MAN2B2, NFKBIZ, ZNF628, RMDN1, ACOX3, BTBD10, ONECUT1, LOC100505942, MOSPD1, PHAX, CMC1, CTBS, TNFRSF10B, MTDH, MAP1LC3C, SIL1, ZFP36L1, EI24, WDR11, SLC35F5,
CTNNA1, PITPNM1, ATF1, COQ2, STX8, GPR108, ARL8B, APOL2, RNF170, UVRAG, TRADD, TMEM41B, LASP1, SLAIN2, FBXO8, MGC34800, BCORL1, BCL2L14, ABCC6, CANX, FGD5-AS1, ZNF707, POLD4, MIER1, DRAM2,
CTDSP1, HEATR5A, RIPK2, DPY19L4, MORC3, ORAI1, UBL3, HEMK1, PDE10A, COG6, ATP6AP1L, RNF14, PPM1M, RRM2B, SCRN2, COMMD10, GRHPR, LPP-AS2, RAB4A, FAM199X, ERLIN2, LOC100128993, C6orf163, PABPC3, ABI1,
GLB1, LELP1, RAP1GDS1, CAB39, PAX7, GLB1L, CMTM6, TANK, GABARAPL3, TJP2, TASOR, OTUD6B, KNCN, FAM111A, FER, SAT1, SMU1, TRIM25, SHC1, KY, SSTR4, TRIM21, ZG16B, S100B, SLC35B3,
GHDC, SERINC5, CIB1, STK3, BCL2L12, TPP1, TRARG1, CREBRF, RPL30, FEZ2, PIAS3, DPYS, OXR1, SCP2, FAM167A-AS1, KCTD18, NOTCH2, B4GALT7, RNF19A, RASL11A, FMO9P, JDP2, SUCLG2, ZC3HAV1, PLSCR1,
GSDMD, VAMP7, ACER3, CCNG1, STAT6, MAN2A1, CLINT1, DALRD3, ZDHHC5, PRIMPOL, CSHL1, XIAP, NOD1, HESX1, TBX20, SLC4A2, OR2F1, SLU7, STIM1, TMEM14C, TREX1, PPP6R3, CCR4, SH3BGRL, CLK4,
MYBPC1, GMFG, FNIP1, SLC13A4, RSU1, PLIN3, ROM1, STRN, REST, IFITM10, TBC1D9B, SELE, C6orf89, TRAPPC11, MOB3C, SMIM20, CASP6, CFAP97, TAGLN2, BCL3, ARPC1B, LRP10, SPRED1, MTUS2, ANKRD60,
SLC38A10, VIRMA, SLC10A3, PMVK, DENND2C, ZMYND15, GYG1, GALT, SNORA25, SP140, ZNF524, TPT1, PLEKHA2, MTMR6, UTP15, C5orf15, C16orf82, PPCS, GM2A, DPY19L1, ETHE1, SYT9, SLC35C1, LOC100506047, NAT1,
CCDC90B, WDR1, MFF, HLA-F-AS1, HLA-C, LPXN, GJA4, STAMBPL1, DDX41, FURIN, SPI1, VCPIP1, GDPD3, NUCB2, UBA3, ETNPPL, CPNE6, GZMB, KCND1, RNF6, SPTY2D1, ETV5, REEP3, ACTR3, CHMP5,
CCER1, ARAP1, UBE2D3, NOX1, HLA-B, TRIM56, SRBD1, FGFBP2, MTBP, SNAP23, EGOT, LOC442028, NRIP1, YIPF5, PSCA, OCEL1, TCAIM, LGALS8, UPK3A, IDI2, MAT2B, FHIP2B, SLK, MOB1B, CUL3,
CTSD, CRAT, CREG2, MYL12A, FOLR1, UBE2H, ATP6V0E1, OR1F1, AP3B1, PARP3, EVA1B, SPATA1, TRDMT1, SPCS3, IL10RB, DECR1

Set: NCIH2171
disease: carcinoma; small cell lung cancer (lung primary) (Cell Line Ontology, CLO_0008060)
